Gene set: PMC10076348-41467 2023 37339 MOESM7 ESM.xlsx-TR-only TR Down-Gene
Species: Homo sapiens
Database: Enrichr library Rummagene signatures
Study: PMC10076348
Set type: gene sets mined from supplementary tables of open-access papers
Resource: https://rummagene.com/

Labelled down (78):
ALG10, ALG10B, ARHGAP45, ARHGEF16, ARX, ASCL1, BCL11A, BLM, CA8, CACNA1G, CAPN6, CCSER1, CDC7, CEBPZOS, DHRS2, DLK1, DLX1, DLX5, DLX6, DSC2, DSC3, DTL, ESRRG, FEZF1, FOXG1,
FZD8, GAD2, GRM5, GRM8, H2BC13, HES5, ISL1, KHDRBS2, KIF20A, LAMA1, LHX2, LIN28A, LIN28B, MCM2, MGST1, MIS18BP1, MPPED1, NNAT, NOL4, NRXN3, NTNG2, PCSK5, PDE5A, PDGFRA, PIEZO2,
PLAGL1, POLA1, PRDM16, RAD51AP1, RAD54L, SFRP1, SHB, SHISA2, SIX3, SLC15A4, SLC7A3, SLF1, SORCS1, SOX3, SOX6, TAFA1, THSD4, TMEM145, TMEM255A, TOP2A, TRERF1, VCAN, VEGFA, VSNL1, WNT5B,
XYLT1, ZIC3, ZNF880
